# chromosome, centromeric core domain

Organism: Homo sapiens
Source: Gene Ontology annotations
Aspect: cellular component
Evidence codes: IDA direct assay

The innermost portion of the centromeric region of a chromosome, encompassing the core region of a chromosome centromere and the proteins that bind to it.

Genes annotated directly (1):
- RCC2 (regulator of chromosome condensation 2): located in, IDA (existence overlaps mitotic prometaphase) PMID:12919680

Further genes annotated to more specific terms (5):
- CENPA (centromere protein A)
- H2AC4 (H2A clustered histone 4)
- H2BC11 (H2B clustered histone 11)
- H3-7 (H3.7 histone (putative))
- H4C1 (H4 clustered histone 1)

Identifier: GO:0034506
Synonyms: chromosome, centromeric core region
Parent terms: is a chromosomal region; part of chromosome, centromeric region
Child terms with annotated genes: CENP-A containing chromatin (5)
